Gene set: crp
Species: Homo sapiens
Database: Harmonizome dataset GeneRIF Biological Term Annotations
Description: C-reactive protein, pentraxin-related. The protein encoded by this gene belongs to the pentaxin family. It is involved in several host defense related functions based on its ability to recognize foreign pathogens and damaged cells of the host and to initiate their elimination by interacting with humoral and cellular effector systems in the blood. Consequently, the level of this protein in plasma increases greatly during acute phase response to tissue injury, infection, or other inflammatory stimuli. [provided by RefSeq, Sep 2009] (NCBI Entrez Gene Database, 1401)
Set type: biological term
Association: gene-biological term associations from literature-supported statements describing functions of genes
Measurement: association by literature curation

Genes (167):
GSTP1, MAPK1, ITLN1, CYP2C9, MMP3, IL6ST, HBA1, OLR1, PLAUR, RETN, TLR4, CFHR4, C1QA, ARMS2, FN1, CD14, EDN1, HLA-B, SERPINE1, HLA-DRB1, ADIPOQ, HNF4A, MAPK14, FCGR3A, PROCR,
F13A1, CALCA, AHSG, APOC1, HTRA1, AGER, TGFA, FCGR2A, F3, CD40LG, SERPINA1, LPL, CHI3L1, TF, SAA1, NPPB, PON1, LEPQTL1, FCN1, CXCL9, MMP9, APOA1, TNNI1, NOS3, VCAM1,
LEPR, ARG1, GDF15, CD163, TREM2, CXCL8, CCL5, VKORC1, FABP2, KIF6, ADM, APOE, PIK3CA, ALB, PLA2G15, FES, IL1B, TIMP1, TNFSF10, CTLA4, ANGPT2, APOA5, APOB, TNFRSF9, APCS,
FTO, TFPI, CCL2, HNF1A, CETP, TNNT2, CCR2, HP, CP, TREM1, CSF1, NAMPT, TACR3, PTX3, BRAF, NR1H3, S100B, GSTM1, IL6R, ACE, GSTT1, CD44, LBP, FCGR2B, FER,
CFH, THBD, CEBPB, CRP, PCYT1B, LTA, CXCL13, MMP1, MMP2, IRS1, FCGR1A, TXN, PLA2G7, TNF, IGF1, VEGFA, CSF3, IL18, APOA2, IL1A, CXCL10, KRAS, NFKB1, REL, REG1A,
IGFBP3, F13B, ORM1, ANXA5, GGT1, IL6, SELE, PPP1R3B, CD74, TNNI3, HADHAP1, DDIT3, TGFB1, ITGB3, NGF, CST3, PLA2G2A, SELP, GHRL, LUM, MAPK3, TNFRSF1B, PTGS1, ITGA2B, IL10,
SAA2, TNFRSF11B, ITGAM, AKT1, PPARG, UTS2, PAPPA, SPP1, ESR1, INS, MTHFD1, LEP, JUN, CA9, MIF, C3, STAT3
